Organism: Homo sapiens
Source: Rat Genome Database disease ontology annotations
Evidence codes: IAGP association of genotype and phenotype

Genes annotated directly (12):
- ASXL3 (ASXL transcriptional regulator 3): IAGP from ClinVar
- CHD4 (chromodomain helicase DNA binding protein 4): IAGP from ClinVar PMID:25741868
- DYNC1H1 (dynein cytoplasmic 1 heavy chain 1): IAGP from ClinVar PMID:25741868
- FARS2 (phenylalanyl-tRNA synthetase 2, mitochondrial): IAGP from ClinVar PMID:25741868
- FOXP1 (forkhead box P1): IAGP from ClinVar PMID:28492532
- HUWE1 (HECT, UBA and WWE domain containing E3 ubiquitin protein ligase 1): IAGP from ClinVar
- MYMK (myomaker, myoblast fusion factor): IAGP from ClinVar PMID:25741868
- PQBP1 (polyglutamine binding protein 1): IAGP from ClinVar PMID:25741868
- RETREG1 (reticulophagy regulator 1): IAGP from ClinVar PMID:19838196
- SCN2A (sodium voltage-gated channel alpha subunit 2): IAGP from ClinVar PMID:25741868
- SIN3A (SIN3 transcription regulator family member A): IAGP from ClinVar PMID:25741868
- TGFBR1 (transforming growth factor beta receptor 1): IAGP from ClinVar

Further genes annotated to more specific terms (2):
- MNX1 (motor neuron and pancreas homeobox 1)
- PCSK5 (proprotein convertase subtilisin/kexin type 5)

Disease: syringomyelia
Longitudinal cavities in the spinal cord, most often in the cervical region, which may extend for multiple spinal levels. The cavities are lined by dense, gliogenous tissue and may be associated with SPINAL CORD NEOPLASMS; spinal cord traumatic injuries; and vascular malformations. Syringomyelia is marked clinically by pain and PARESTHESIA, muscular atrophy of the hands, and analgesia with thermoanesthesia of the hands and arms, but with the tactile sense preserved (sensory dissociation). Lower extremity spasticity and incontinence may also develop. (From Adams et al., Principles of Neurology, 6th ed, p1269)
Identifier: DOID:327
Synonyms: Hydrosyringomyelia; hydrosyringomyelias; Morvan's Disease; Morvan's Diseases; Morvan Disease; Morvan Diseases
Parent terms: is a spinal cord disease
Child terms with annotated genes: Currarino syndrome (2)
